microRNA set: palmitoyltransferase complex (GO:0002178)
Species: Mus musculus
Database: miEAA, GO Annotations indirect mature

microRNAs (9):
- mmu-miR-1894-5p
- mmu-miR-212-5p
- mmu-miR-216b-5p
- mmu-miR-3473c
- mmu-miR-3971
- mmu-miR-669h-3p
- mmu-miR-669k-3p
- mmu-miR-7a-1-3p
- mmu-miR-7a-2-3p
